Organism: Mus musculus
Source: MSigDB 2026.2.Mm, GO biological process

Members (15):
Acacb, Atg7, Fmr1, Gls, Grm2, Kctd7, Nags, Nr1h4, Slc1a1, Slc25a12, Slc38a3, Slc66a1, Slc7a11, Tmem44, Tpp2

Set: GOBP_INTRACELLULAR_AMINO_ACID_HOMEOSTASIS
intracellular amino acid homeostasis
Exact source: GO:0080144
